Pathway: thioredoxin pathway
Species: Homo sapiens
Database: Biocyc, Enrichment Map gene sets
Identifier: THIOREDOX-PWY

Genes (3):
TXNRD2 TXNRD1 TXNRD3
